gestational diabetes
Drosophila melanogaster, Alliance of Genome Resources disease annotations

A diabetes mellitus that manifests during pregnancy.

Identifier: DOID:11714
Synonyms: GDM; gestational diabetes mellitus; maternal gestational diabetes mellitus; Pregnancy-Induced Diabetes
Parent terms: is a Pregnancy Complications; is a diabetes mellitus
Child terms with annotated genes: Fetal Macrosomia (1)
Evidence codes: IEA electronic annotation

Associated genes (38):
- Hnf4 (Hepatocyte nuclear factor 4): marker via orthology, IEA based on Hnf4a (Rno) | implicated via orthology, IEA based on HNF4A (Hsa)
- Gad1 (Glutamic acid decarboxylase 1): implicated via orthology, IEA based on GAD2 (Hsa)
- Hex-A (Hexokinase A): implicated via orthology, IEA based on GCK (Hsa)
- glob1 (globin 1): implicated via orthology, IEA based on HBB (Hsa)
- Ogg1 (8-oxoguanine DNA glycosylase): marker via orthology, IEA based on OGG1 (Hsa)
- iav (inactive): marker via orthology, IEA based on TRPV5 (Hsa), TRPV6 (Hsa)
- NLaz (Neural Lazarillo): marker via orthology, IEA based on APOD (Hsa)
- Actbeta (Activin-beta): marker via orthology, IEA based on INHBA (Hsa)
- Cyp12a5 (Cytochrome P450 12a5): marker via orthology, IEA based on CYP24A1 (Hsa), CYP27B1 (Hsa)
- Cyp12c1 (Cytochrome P450 12c1): marker via orthology, IEA based on CYP24A1 (Hsa), CYP27B1 (Hsa)
- Itpr (Inositol 1,4,5,-trisphosphate receptor): marker via orthology, IEA based on ITPR1 (Hsa), ITPR2 (Hsa), ITPR3 (Hsa)
- CG17636 (uncharacterized protein): marker via orthology, IEA based on GGT1 (Hsa)
- Dhc1 (Dynein heavy chain 1): marker via orthology, IEA based on DNAH8 (Hsa)
- Hex-C (Hexokinase C): implicated via orthology, IEA based on GCK (Hsa)
- pan (pangolin): implicated via orthology, IEA based on TCF7L2 (Hsa)
- Cbp53E (Calbindin 53E): marker via orthology, IEA based on CALB1 (Hsa)
- PMCA (plasma membrane calcium ATPase): marker via orthology, IEA based on ATP2B1 (Hsa), ATP2B2 (Hsa), ATP2B3 (Hsa), ATP2B4 (Hsa)
- Cyp12d1-p (Cytochrome P450 12d1 proximal): marker via orthology, IEA based on CYP24A1 (Hsa), CYP27B1 (Hsa)
- BNIP3 (BNIP3): marker via orthology, IEA based on Bnip3l (Rno)
- Hex-t2 (Hexokinase testis 2): implicated via orthology, IEA based on GCK (Hsa)
- Cyp49a1 (Cytochrome P450 49a1): marker via orthology, IEA based on CYP24A1 (Hsa), CYP27B1 (Hsa)
- Cyp301a1 (Cytochrome P450 301a1): marker via orthology, IEA based on CYP24A1 (Hsa), CYP27B1 (Hsa)
- Hr96 (Hormone receptor-like in 96): marker via orthology, IEA based on VDR (Hsa)
- CG1492 (uncharacterized protein): marker via orthology, IEA based on GGT1 (Hsa)
- Cyp12d1-d (Cytochrome P450 12d1 distal): marker via orthology, IEA based on CYP24A1 (Hsa), CYP27B1 (Hsa)
- Cyp18a1 (Cytochrome P450 18a1): marker via orthology, IEA based on CYP2R1 (Hsa)
- InR (Insulin-like receptor): implicated via orthology, IEA based on INSR (Hsa) | marker via orthology, IEA based on Igf1r (Rno), Insr (Rno)
- Cyp12b2 (Cytochrome P450 12b2): marker via orthology, IEA based on CYP24A1 (Hsa), CYP27B1 (Hsa)
- CG4829 (uncharacterized protein): marker via orthology, IEA based on GGT1 (Hsa)
- Cyp12a4 (Cytochrome P450 12a4): marker via orthology, IEA based on CYP24A1 (Hsa), CYP27B1 (Hsa)
- nan (nanchung): marker via orthology, IEA based on TRPV5 (Hsa), TRPV6 (Hsa)
- RyR (Ryanodine receptor): marker via orthology, IEA based on RYR1 (Hsa), RYR2 (Hsa), RYR3 (Hsa)
- Srrm1 (Serine-arginine repetitive matrix 1): marker via orthology, IEA based on SRRM1 (Hsa)
- Hex-t1 (Hexokinase testis 1): implicated via orthology, IEA based on GCK (Hsa)
- CG6550 (uncharacterized protein): implicated via orthology, IEA based on CDKAL1 (Hsa)
- CG34448 (uncharacterized protein): marker via orthology, IEA based on Lipc (Rno)
- kl-3 (male fertility factor kl3): marker via orthology, IEA based on DNAH8 (Hsa)
- Cyp12e1 (Cytochrome P450 12e1): marker via orthology, IEA based on CYP24A1 (Hsa), CYP27B1 (Hsa)

Further genes annotated to more specific terms (1):
- Dis3l2 (Dis3 like 3'-5' exoribonuclease 2)
